# CDH5

Organism: Homo sapiens
Source: Harmonizome dataset MSigDB Cancer Gene Co-expression Modules
Set type: co-expressed gene
Association: gene-gene associations by co-expression of genes across collections of microarray samples
Measurement: gene expression by microarray or RNA-seq

cadherin 5, type 2 (vascular endothelium). This gene is a classical cadherin from the cadherin superfamily and is located in a six-cadherin cluster in a region on the long arm of chromosome 16 that is involved in loss of heterozygosity events in breast and prostate cancer. The encoded protein is a calcium-dependent cell-cell adhesion glycoprotein comprised of five extracellular cadherin repeats, a transmembrane region and a highly conserved cytoplasmic tail. Functioning as a classic cadherin by imparting to cells the ability to adhere in a homophilic manner, the protein may play an important role in endothelial cell biology through control of the cohesion and organization of the intercellular junctions. An alternative splice variant has been described but its full length sequence has not been determined. [provided by RefSeq, Jul 2008] (NCBI Entrez Gene Database, 1003)

Genes (35):
- SLC10A1 (solute carrier family 10 member 1)
- SLC18A1 (solute carrier family 18 member A1)
- CD8B (CD8 subunit beta)
- CSN3 (casein kappa)
- AANAT (aralkylamine N-acetyltransferase)
- MPP2 (MAGUK p55 scaffold protein 2)
- APOC3 (apolipoprotein C3)
- PSG7 (pregnancy specific beta-1-glycoprotein 7)
- KRT32 (keratin 32)
- AVPR1B (arginine vasopressin receptor 1B)
- CHIC1 (cysteine rich hydrophobic domain 1)
- SLC17A2 (solute carrier family 17 member 2)
- MVK (mevalonate kinase)
- FEV (FEV transcription factor, ETS family member)
- IFNA21 (interferon alpha 21)
- FANCC (FA complementation group C)
- GABRQ (gamma-aminobutyric acid type A receptor subunit theta)
- COL14A1 (collagen type XIV alpha 1 chain)
- LYST (lysosomal trafficking regulator)
- GH2 (growth hormone 2)
- HMGA2 (high mobility group AT-hook 2)
- SLC30A3 (solute carrier family 30 member 3)
- CCR9 (C-C motif chemokine receptor 9)
- ITSN1 (intersectin 1)
- PTPRU (protein tyrosine phosphatase receptor type U)
- POLR1HASP (POLR1H antisense, pseudogene)
- SUPT4H1 (SPT4 homolog, DSIF elongation factor subunit)
- CTLA4 (cytotoxic T-lymphocyte associated protein 4)
- CDH5 (cadherin 5)
- NDUFA1 (NADH:ubiquinone oxidoreductase subunit A1)
- TAF1 (TATA-box binding protein associated factor 1)
- AGER (advanced glycosylation end-product specific receptor)
- ZNF8 (zinc finger protein 8)
- CALCRL (calcitonin receptor like receptor)
- ADCYAP1 (adenylate cyclase activating polypeptide 1)

Link: http://www.broadinstitute.org/gsea/msigdb/cards/GCM_CDH5
